Organism: Homo sapiens
Source: Rat Genome Database disease ontology annotations
Evidence codes: IAGP association of genotype and phenotype

Genes annotated directly (1):
- TTN (titin): IAGP from ClinVar PMID:23975875; IAGP from ClinVar PMID:25741868

Disease: Left Ventricular Noncompaction 2
Identifier: DOID:9002521
Synonyms: LVNC2
Parent terms: is a left ventricular noncompaction
